Organism: Mus musculus
Source: Enrichr library KOMP2 Mouse Phenotypes 2022
Set type: genes associated with a phenotype
Resource: https://www.mousephenotype.org/

Genes (84):
Dipk2b, Tcf25, Thoc1, Ap5m1, Rnase11, Camkv, Mid1, Babam1, Card11, Il17a, Maged1, Hs3st3b1, Nub1, Lrrc17, Spag11a, Nkapd1, Abhd13, Tmem237, Wiz, Mex3b, Sla2, Zc2hc1a, Fbxo5, Arg2, Arid1b,
Sox14, Letmd1, Duox2, Fzd1, Spred1, Brap, Itgb6, Marchf6, Phf20l1, Cacna2d1, Tmem150b, Rufy4, Aspscr1, Kbtbd11, Prdm8, Timp4, Rtl3, Fndc3a, Gpr160, Fam135a, Rnf5, Ndrg3, Crlf2, Serac1, Shisal1,
Aopep, Pank4, Vps37a, Dcaf8, Ablim3, Insig1, Sack1h, Fhod3, Agbl4, Rtl5, Slc2a13, Atxn7l2, Tmem255a, Dapk3, Mboat2, Ltn1, Ace2, Krtap8-1, Kcnn4, Asic2, Adgb, Cacna1c, Maf, Retreg2, Nav1,
Arhgef16, Spred3, Pald1, Anxa13, Hhatl, Grhl2, Tent5a, Nufip1, Sowaha

Gene set: Increased Freezing Behavior (MP:0020421)
